RNA polymerase II preinitiation complex assembly
Homo sapiens, miEAA, miRPathDB GO Biological process mature

microRNAs (19):
hsa-miR-130a-3p hsa-miR-148a-3p hsa-miR-18a-5p hsa-miR-200a-3p hsa-miR-205-5p hsa-miR-21-5p hsa-miR-22-3p hsa-miR-29b-3p hsa-miR-300 hsa-miR-301b-3p hsa-miR-33b-5p hsa-miR-454-3p hsa-miR-548ae-3p hsa-miR-548ah-3p hsa-miR-548aj-3p hsa-miR-548am-3p hsa-miR-548aq-3p hsa-miR-548j-3p hsa-miR-548x-3p
